Factor: CG11902 (uncharacterized protein)
Species: Drosophila melanogaster
Database: GTRD 18.06
Method: at least one ChIP-seq meta-cluster of the factor in the promoter, -1000 to +100 bp from the transcription start site

Bound genes (1350):
CG42381, rdgB, Hsp26, Sox14, Tsp3A, cm, Zasp52, Mkk4, CstF64, bves, CG9948, B4, Hem, CG7484, grh, CG15771, Sbat, CG12974, CG32856, ZnT63C, CG4101, CG18622, CG2258, skd, CG32022,
Golgin245, CG9775, Alh, Apoltp, alt, Ip6k, Ercc1, CG34289, PNPase, mRpL39, CG3788, Timp, retm, CG4887, Chd1, CG2816, Dg, lncRNA:CR44498, Atet, SIDL, mask, lncRNA:CR45668, CG4829, CG13631, E23,
p38a, eEF1alpha1, CG7694, CG15141, TBC1d7, CG33946, lncRNA:CR44936, Klc, St2, CG7071, pre-mod(mdg4)-AB, CG3009, vers, Nepl19, CG4686, mrt, CG1888, CG1208, eIF6, deltaCOP, CG14434, Helz, bbx, elm, His2Av,
rumi, CG13339, CG12096, COX5B, Dhps, FBgn0259700, Tango2, cbt, CG6231, sqh, Krn, CG30349, mRpS10, RpS19b, CG7362, CG11357, MED17, Snap29, CG3698, Atf3, Atg9, Lpin, RpL8, Cdc16, lncRNA:CR45531,
bcd, loj, Pdhb, tmod, Rab5, CG31431, CG44000, Snapin, sea, Fatp2, Zfrp8, MED31, melt, Smyd3, pasi1, regucalcin, Hipk, Ype, chas, CG17260, FBgn0036999, VhaM9.7-b, Ids, TTLL5, Vps36,
lig, RpL26, CG33169, CG42808, rt, yin, Ir94h, CG7394, CG8841, CG31638, CG14269, CG7744, for, CG10962, RpS21, JMJD7, CG45544, Tdrd3, Sdb, CG7220, BEAF-32, Hexo2, Csl4, RpL34b, asRNA:CR43257,
AP-1mu, Tlk, asRNA:CR45908, Polr2J, CG13501, Nmda1, Unc50, CG1943, lncRNA:CR43287, asRNA:CR42254, lncRNA:CR45419, Snx21, betaTub56D, CG8360, CG4586, CG12643, CG13566, CG8389, CG10984, Acbp1, CG15118, Ndfip, Lmpt, CG32512, Act5C,
CG2772, RpS20, mfr, snoRNA:Psi18S-1295, HP4, CG14100, Mer, lncRNA:CR45321, CG5554, CG14502, tRNA:Val-TAC-1-1, Glut4EF, lncRNA:CR44537, asRNA:CR44065, CG30403, tRNA:Tyr-GTA-1-8, CG8372, hid, CG10738, CG8420, CG11695, mrn, Fem-1, CG7627, pdgy,
Pex6, asRNA:CR43243, RhoGAP93B, Rtca, snoRNA:Psi18S-1347a, CG3817, Alg3, D19B, smg, PAPLA1, Rab39, tefu, didum, lncRNA:CR45168, lncRNA:CR43837, CG14352, Adck1, Nelf-E, CG7747, prage, CG1142, tank, Bgb, par-6, CG9921,
CG17726, lncRNA:CR43963, FBgn0264816, Mrm2, cue, CG7789, Pop2, ex, mlt, Prx6a, sau, Pyroxd1, Dyro, CG10165, CG42268, asRNA:CR45999, l(3)psg2, asRNA:CR43481, CG1635, Coq3, Jwa, Wdr37, CG4645, gb, MED4,
Hmt4-20, Phs, CG11151, CG7639, Csp, snoRNA:Me18S-G1358a, lncRNA:CR44366, Br140, CROT, SLIRP2, asRNA:CR45682, Kmn2, CR15345, CG34195, Amun, senju, wmd, CG10527, RasGAP1, Tmf, SkpA, CHES-1-like, mRpL20, CG15390, Charon,
CG42394, lncRNA:CR44742, FBgn0086031, mir-4981, Sin3A, TTLL12, Cyp4d20, Tsp5D, CG3638, CG9399, Seipin, mRpS18B, Ras85D, COX8, CG1105, pds5, Polr2B, Pex13, Polr2H, Sk2, Cyp6u1, CG32100, CG15019, CG33792, CG9801,
CG11523, CG2211, CG6330, CG13994, Miro, HmgZ, CG17294, CG34221, CG5541, Idh3g, SsRbeta, Gmd, CG12099, Shc, CG1907, lama, CG7330, RapGAP1, CG13101, RpS3A, CG4860, Cht7, orb2, nw, Herc4,
Fhos, Ac13E, lncRNA:CR45568, CG11275, prtp, lncRNA:CR34335, Phyhd1, Sqor, CG17982, CG4558, Lon, SMC6, l(3)72Dn, Sirt1, mRpL23, CG8306, FucTB, Ets96B, CG3842, Gapdh2, CG6962, unc-5, lola, Bap60, CG3770,
Dp1, mRpL37, Pax, GatA, Cdk12, Su(P), CG10338, CG31855, Cbs, CG8036, CG43736, CG3587, cuff, asRNA:CR45928, SLC5A11, CG9706, CG1602, scaRNA:MeU5-C46, Setx, Wdr24, ph-p, mthl1, E(spl)m7-HLH, CG2811, Sec61alpha,
Hnf4, UbcE2M, Mtch, CG5757, mars, CG4942, MFS10, Hsc70-4, CG2930, Hat1, Pal1, Xe7, Pino, Ada3, asRNA:CR45827, tamo, nord, CG12935, bbg, Ufc1, CG9992, Fer1HCH, CG31705, Msp300, PolD2,
alpha-Man-Ib, rgn, shn, CG7099, Top1, eEF1gamma, sima, ACOX1, snoRNA:Psi28S-2562, Gprk2, CG6966, Nup98-96, tum, MYPT-75D, EloB, lncRNA:CR44723, lncRNA:CR43704, frj, spict, Mec2, CG13919, CG5131, E(z), AsnS, Tina-1,
Z600, osp, IntS6, Pld3, SCCRO4, CBP, yki, LRP1, CG31789, Ldh, Liprin-beta, CG4042, tou, CG5776, CG7668, lncRNA:CR44619, mRpL24, CG12159, sol, Hpf1, MFS15, Pex10, Tnpo, Prosbeta2, AspRS,
lncRNA:CR45906, CG13082, Uba3, CG43102, TBC1D23, Alp12, mir-8, CG7737, CG18128, Srp14, Cchl, AP-2alpha, Ns2, CG10747, Dus2, fliI, CG5846, pre-mod(mdg4)-AE, CG31381, CG7183, CG2004, lncRNA:CR45054, sls, Best1, CG10898,
CG10147, lncRNA:CR44699, CG31176, snoRNA:Or-aca5, SNRPG, usp, CG18428, cic, Pmm2, Duox, CG9522, Etfb, alc, CG10077, Sobp, CG4313, lncRNA:CR45808, Mtl, CG3437, Cnep1r2, CG12241, Glyp, Rnp4F, bib, Gart,
CG12268, Dad1, ninaG, gro, ben, levy, CG5805, RpL23A, CG11755, Tet, CG10467, cold, CG45064, CG15861, CG16721, lncRNA:CR43650, CG13185, CG13018, lncRNA:CR44365, FBgn0052226, chb, P5CDh1, tRNA:Met-CAT-1-2, snoRNA:Me28S-G2173, Uhg4,
CG34140, InR, CG13887, CG31778, Ino80, CG13126, CG9662, GILT2, CG15343, eIF4EHP, dnc, bowl, ND-MWFE, Sirt6, snoRNA:Psi28S-2949, Rcd5, amon, snoRNA:Me28S-G3255a, lncRNA:CR44810, Rsbp15, Bx, Dh31-R, Mkp, RpS16, CG11267,
eRF1, Ire1, lncRNA:CR45754, CG1607, l(2)34Fd, sut1, CG10804, CG42379, CycE, cact, Try29F, Rrp40, aay, CG13016, msn, POSH, out, nkd, CG13850, Eno, Spase22-23, lncRNA:CR43301, row, Ac78C, DnaJ-H,
pre-mod(mdg4)-AD, nrv1, CG9743, spidey, fz3, lncRNA:CR44339, dmGlut, frc, CG1792, CG8034, lncRNA:CR45595, spn-A, dpa, CG8188, CG10602, CG31145, Acn, shop, peng, Gk1, lncRNA:CR44222, Atat, stwl, FBgn0037010, aos,
asRNA:CR44429, Reps, CG3961, CG17977, CG4709, Elp5, Tango9, Rlb1, PAN3, AMPdeam, Ciao1, CG15387, SNF4Agamma, CG18549, CG42260, CG13901, CG11899, Kua, Mur2B, CG31076, garz, Ucp4A, CG43783, Bhmt, RpL22,
Ufsp1, Bacc, CG7130, lncRNA:CR33218, M1BP, CG2200, lin-52, Eip75B, CG4743, YME1L, blw, CG17574, Vinc, RpL7, pod1, CG3857, Ing5, Reg-5, Boot, lncRNA:CR44635, prd1, CG5254, Art3, Muted, cag,
sotv, Tbcd, CG42380, CG11964, SAK, CG42361, Mal-A5, mgl, pre-mod(mdg4)-W, CG2865, snoRNA:Irbp-a, MFS18, TfIIA-S, CG7943, mRpS2, Dp, lncRNA:CR45973, CG3358, jar, Rpn5, CG45065, CG14435, Mgstl, Taf4, CG44001,
sp3, CG11170, RhoBTB, Ttc19, larp, Nup93-2, Dph1, GstE13, RhoGAP16F, CG1236, cnc, CG1275, beta'COP, CG13390, CG17075, CG10802, Tcs5, CG6602, oxt, chif, FBgn0033356, Cnx99A, CAP, lncRNA:CR45036, p38b,
DCP2, CG45101, FBgn0028336, DhpD, Dtwd2, IntS11, Rbf2, imd, ph-d, Rbp1, lncRNA:CR43399, eIF2Bbeta, Syp, IFT52, Trp1, PH4alphaNE1, tyn, CG4338, AP-1sigma, FBgn0265191, CAH3, Rbsn-5, Sptr, CG9302, CG1965,
CG14984, RluA-1, CHMP2B, Kank, CG31224, Mob2, CG9008, Hex-A, CG10413, CG2608, Faf2, MICAL-like, tRNA:His-GTG-1-3, chn, CG31075, zf30C, CIA30, tst, Vha100-2, Doa, gce, mrj, l(2)k09848, stg, Gcn5,
Ptpa, Hs2st, sgg, CCHa1-R, CG15784, Mettl2, elav, Daxx, Bem46, CG33116, NK7.1, Obp83g, Hibch, Gpat4, Src64B, Hmu, tRNA:Leu-CAA-2-2, scat, mir-305, Tango10, CG32452, CG11089, sti, Mon1, asRNA:CR44512,
Cp190, alphaCOP, CG9147, mir-2491, CG13384, lncRNA:CR42657, Cds, CG4572, CG10274, CG13671, tty, CG15237, org-1, lncRNA:CR44096, Vps33B, RabGGTa, CG18661, Arl5, MED15, lncRNA:CR45820, Nhe3, Dus3, CG7988, CG3032, MED27,
Hers, IleRS, mir-2496, tnc, CG31650, CG4297, Nup160, CG14762, Gyc76C, Tak1, aru, RabGGTb, CG11309, CG9641, phr6-4, Mad, Poxm, CG14636, CG2698, CG9815, Reph, CG6044, RpS5a, Atg4b, CG3104,
tRNA:His-GTG-1-2, nebu, FBgn0266452, 140up, APP-BP1, Nuak, aph-1, CG42524, Sptz, CG13896, lncRNA:CR42794, lncRNA:CR45234, Setd3, Afti, CG8142, CG7536, P5cr, ball, FBgn0266526, CG11247, CG32137, heix, CG43658, CG32982, CG8531,
CG8892, CG1628, Inx2, Hr96, mir-275, lncRNA:CR44281, muskelin, tzn, tRNA:Gln-TTG-2-1, pont, vig2, pre-mod(mdg4)-U, CG4593, CG4497, Taf2, alien, sds22, Eogt, PlexA, Atg2, CG3552, papi, rdx, CG31808, CG4766,
CG34242, PIG-G, Rab3GAP1, capu, Tusp, asRNA:CR44866, CG18659, CG2100, pre-mod(mdg4)-E, Ranbp21, Ssl1, Lk6, asRNA:CR46044, Coop, CG8079, CG1662, SLIRP1, Pgm1, moody, CG5815, CG6550, Best2, lncRNA:CR43716, Dpit47, mTor,
brm, ver, CG10383, lncRNA:CR32636, px, GNBP3, Keap1, sturkopf, Bdp1, JMJD6, eIF3c, e(y)2, CG8320, Syx4, Brms1, Su(z)12, Nubp2, eIF5B, Ripalpha, Icmt, aurA, CG14757, CG1227, Msr-110, Hdc,
RpL32, Son, GluProRS, magu, CG6833, armi, orb, Hydr1, CG6891, FBgn0053199, Tsf2, ASPP, l(3)L1231, Elys, CG13933, pnut, CG13085, Xbp1, CG8788, fws, Mcm2, lncRNA:CR44867, Sf3b6, fw, Aptx,
CG3919, FBgn0050497, Ide, lncRNA:CR45643, sw, CG7379, Mtap, His3.3B, CG12301, brat, CG12877, Lamtor3, Pgant9, CG4707, CG9747, dnd, Svil, Spred, CG2924, Tom7, CG31174, Rdh1, lncRNA:CR43717, mRpL34, CG30373,
app, CG3165, mtd, dsd, SerRS, CG11593, CG15111, Fer2LCH, lncRNA:CR44149, RpS27, qsm, CG10660, CG8209, TP53INP, CG5758, fl(2)d, TfIIA-L, slx1, by, msi, Cht11, grp, Rad51D, C1GalTA, CG1640,
eIF4A, CG32243, mbc, Chchd2, cry, Pdp, Incenp, CG8132, CG13876, FBgn0265180, Tmem18, FBgn0266441, swa, CG34056, CG8490, CG34231, pre-mod(mdg4)-X, betaggt-I, Smg5, pre-mod(mdg4)-Y, tral, Rtnl1, REPTOR, Nepl20, Fim,
NFAT, CG11723, jigr1, CG32115, CG31368, mgr, Coq4, RnrS, Tmx3, apt, snoRNA:U49:66Db, Irbp18, Fatp3, CG4658, ArfGAP3, lncRNA:CR30055, CG7632, Pih1D1, CG14968, Hmbs, DUBAI, CG9514, CG8419, CG14207, twz,
lncRNA:CR44760, l(2)gd1, RPA1, bic, Aef1, CG15747, lncRNA:CR45650, CG4294, CG6511, Grip71, mei-41, Mnat9, sbb, CG42747, mam, fok, CG1827, ckn, RpS15Aa, ebi, HisCl1, CG12942, lncRNA:CR44966, Irbp, Cyp310a1,
CG10433, CG4408, CG31510, Gorab, dpr14, CG33995, tin, TppII, Rtel1, CalpB, CG33465, CG4496, Fbw5, CG34126, Tmem63, Fur1, CG10584, asRNA:CR46145, pll, mthl5, CG5611, lncRNA:Hsromega, CG44286, Arl1, CG10628,
Fmo-1, CG12194, CngA, snoRNA:U49:66Da, pzg, CG8353, CG32075, TH1, CG8046, lncRNA:CR44985, htk, Afg3l2, Tsp42El, bark, CG11857, Herp, Gmppa, PIG-F, CG13921, CG31807, shep, CG3740, Kal1, Hsp27, loco,
Dsp1, LeuRS-m, FBgn0086080, spas, CG5953, FBgn0259234, CG4199, pre-mod(mdg4)-C, hfw, ZnT77C, uri, Pex11ab, snoRNA:Psi28S-1175a, nej, CG6565, Nop56, PIG-Q, HPS1, Cul1, Coq7, Piezo, CG12316, CG6178, fsd, CG4239,
Bulli, CG8202, tRNA:Tyr-GTA-1-7, asRNA:CR45270, Usp12-46, Rs1, uno, Sesn, EMC6, E(spl)mdelta-HLH, lncRNA:CR44091, ATPsynCF6, bun, Vha68-1, Hk, CG10555, CG3744, CG7720, east, CG33170, SrpRbeta, Zn72D, CG2246, RpLP0, spri,
Cyp6v1, Atg17, ced-6, lncRNA:CR45480, Ubc6, CG42353, Ugalt, Taf5, r2d2, Chro, Nup37, CG4911, Tnpo-SR, Rbbp5, stv, Fkbp14, PTPMT1, SCOT, CG3281, ITP, tRNA:Asp-GTC-1-4, ND-ASHI, Rme-8, Trmt6, brwl,
Psa, bif, Vlet, ds, Ipk2, CG44569, ATPsynE, CG17646, tutl, Polr3E, Mcad, Btk, puml, CG43293, gw, Kah, PGRP-LB, Fbxl4, zormin, slv, sdk, Phf5a, lncRNA:CR44636, lqfR, CG5910,
CG42360, Usp30, CG5098, ND-42, lncRNA:CR44092, CG12093, mRpL41, CG42240, anox, CG1785, asRNA:CR43470, asRNA:CR45804, CG7849, sloth1, CG18476, lncRNA:CR45478, Atg18a, Reck, CG32176, Gdap2, pico, CG12321, C901, Kap-alpha3, mRpS23,
SMC2, MBD-like, PIG-K, pigs, asRNA:CR44031, pre-mod(mdg4)-V, Pdss2, lncRNA:CR44331, Ank2, CG7029, Uba2, Spt6, CG17328, CG11655, Stt3A, CG17896, Sema1a, CG17271, asRNA:CR45108, FBgn0003328, RanGAP, Pdrg1, Treh, RpL14, fray,
Drat, Gs2, Srp72, Mppe, Brf, Pgk, lolal, asRNA:CR44996, CG42637, CG13807, Oatp30B, Rpp14a, CG17778, CG3792, Hrd3, CG6204, CG17834, CG7841, ERR, CG8043, Cyt-b5, ND-51, Ptpmeg2, CG8100, wtrw,
CCT8, Hr3, CG9471, U2af50, SuUR, CG7601, CG32767, HemK2, drn, bigmax, CG6928, pes, pr, CG15822, GCS2beta, asrij, CenG1A, Hsc70-5, Pfdn6, PIG-M, MRP, Ent2, blot, Hacl, Inx7,
CG3902, cu, neb, ERp60, Myo95E, lncRNA:CR31044, Hakai, barc, CG7950, TRAM, Fsn, spi, NC2alpha, schlank, rdgC, mus301, tth, gish, Gbs-70E, CG42671, sloth2, Argk1, CG3609, CG9004, fng
